# positive regulation of receptor catabolic process

Organism: Canis lupus familiaris
Source: Gene Ontology annotations
Aspect: biological process
Evidence codes: IEA electronic annotation

Any process that activates or increases the frequency, rate or extent of receptor catabolic process.

Genes annotated directly (3):
- DTX3L (deltex E3 ubiquitin ligase 3L): involved in, IEA
- ITCH (itchy E3 ubiquitin protein ligase): involved in, IEA
- PTPN1 (protein tyrosine phosphatase non-receptor type 1): involved in, IEA

Further genes annotated to more specific terms (1):
APOE

Identifier: GO:2000646
Synonyms: positive regulation of receptor breakdown; positive regulation of receptor catabolism; positive regulation of receptor degradation
Parent terms: is a positive regulation of catabolic process; is a positive regulation of macromolecule metabolic process; is a regulation of receptor catabolic process
Regulates: positively regulates receptor catabolic process
Child terms with annotated genes: positive regulation of low-density lipoprotein particle receptor catabolic process (1)
